Calcitonin gene-related peptide receptor (CGRPR)
Therapeutic Target Database, successful target

Gene: CALCRL
Synonyms: Calcitonin receptor-like receptor; Calcitonin gene-related peptide type 1 receptor; CGRPR; CGRP type 1 receptor
Class: GPCR secretin
Function: Receptor for calcitonin-gene-related peptide (CGRP) together with RAMP1 and receptor for adrenomedullin together with RAMP3 (By similarity). Receptor for adrenomedullin together with RAMP2. The activity of this receptor is mediated by G proteins which activate adenylyl cyclase.

Drugs by highest clinical status
Approved: Atogepant; Ubrogepant; Fremanezumab (modulator); Galcanezumab (modulator); Zavegepant; Erenumab (modulator); Rimegepant (antagonist)
Phase 2: MK-3207 (antagonist); AMG 334 (modulator); Telcagepant (antagonist); Olcegepant (modulator); BI-44370 (antagonist)
Phase 1: LBR-101
Investigative: FVPTDVGAFAF (inhibitor); FV-Hyp-TDVGPFAF (inhibitor); FV-Tic-TDVGPFAF (inhibitor); EPIMER A (inhibitor); FVPTDVGPFAF (inhibitor); ISOMER A (inhibitor); FVATDVGPFAF (inhibitor); HCGRPalpha (inhibitor); FVPTDVG-Tic-FAF-Tic (inhibitor); BMS-694153 (inhibitor); FV-Aib-TDVGPFAF (inhibitor)
